Pseudomonas phage PaP3: curated Gene Ontology annotations
Source: UniProt-GOA
Evidence codes: IDA direct assay

ATP hydrolysis activity (molecular function, GO:0016887)
- orf3 (Terminase, large subunit): enables, IDA PMID:23011306

viral terminase complex (cellular component, GO:0043493)
- orf3: part of, IDA PMID:23011306
